interleukin-5-mediated signaling pathway
Rattus norvegicus, Gene Ontology annotations

The series of molecular signals initiated by interleukin-5 binding to its receptor on the surface of a cell, and ending with the regulation of a downstream cellular process, e.g. transcription.

Identifier: GO:0038043
Synonyms: IL-5-mediated signaling pathway; interleukin-5-mediated signalling pathway
Parent terms: is a cytokine-mediated signaling pathway
Aspect: biological process
Evidence codes: IBA biological aspect of ancestor; IEA electronic annotation; ISO sequence orthology

Genes annotated directly (6):
- Csf2rb (colony stimulating factor 2 receptor subunit beta): involved in, IBA; IEA; ISO
- Il5 (interleukin 5): involved in, IBA; IEA; ISO
- Il5ra (interleukin 5 receptor subunit alpha): involved in, IEA; ISO
- Jak2 (Janus kinase 2): involved in, IEA; ISO
- Lyn (LYN proto-oncogene, Src family tyrosine kinase): involved in, IEA; ISO
- Stat5a (signal transducer and activator of transcription 5A): involved in, ISO
